ITPKB
Homo sapiens, miEAA, miRTarBase mature

microRNAs (42):
hsa-miR-106b-5p, hsa-miR-1228-3p, hsa-miR-133a-3p, hsa-miR-133b, hsa-miR-17-5p, hsa-miR-183-5p, hsa-miR-186-5p, hsa-miR-20a-5p, hsa-miR-20b-5p, hsa-miR-3065-5p, hsa-miR-329-3p, hsa-miR-331-3p, hsa-miR-362-3p, hsa-miR-378g, hsa-miR-3914, hsa-miR-410-3p, hsa-miR-4292, hsa-miR-4313, hsa-miR-4428, hsa-miR-4437, hsa-miR-4674, hsa-miR-4691-5p, hsa-miR-498-5p, hsa-miR-519d-3p, hsa-miR-548aa,
hsa-miR-548ap-3p, hsa-miR-548as-3p, hsa-miR-548at-3p, hsa-miR-548ay-3p, hsa-miR-548t-3p, hsa-miR-561-5p, hsa-miR-590-3p, hsa-miR-6791-5p, hsa-miR-6792-3p, hsa-miR-6813-3p, hsa-miR-6830-5p, hsa-miR-6850-3p, hsa-miR-8485, hsa-miR-873-5p, hsa-miR-93-5p, hsa-miR-939-3p, hsa-miR-941
